# 3,4-Dihydroxyphenylacetic Acid

Organism: Homo sapiens
Source: Harmonizome dataset CTD Gene-Chemical Interactions
Set type: chemical
Association: gene-chemical associations by manual literature curation
Measurement: association by literature curation

A dihydroxyphenylacetic acid having the two hydroxy substituents located at the 3- and 4-positions. It is a metabolite of dopamine. (Chemical Entities of Biological Interest Ontology, CHEBI_41941)

Genes (10):
- CARTPT (CART prepropeptide)
- OPRM1 (opioid receptor mu 1)
- COMT (catechol-O-methyltransferase)
- NR3C1 (nuclear receptor subfamily 3 group C member 1)
- SNCA (synuclein alpha)
- CAT (catalase)
- SLC22A8 (solute carrier family 22 member 8)
- ACTB (actin beta)
- MAOB (monoamine oxidase B)
- NOS1 (nitric oxide synthase 1)

Link: http://ctdbase.org/detail.go?type=chem&acc=D015102
